bacterial infectious disease
Drosophila melanogaster, Alliance of Genome Resources disease annotations

A disease by infectious agent that results in infection, has material basis in Bacteria.

Identifier: DOID:104
Synonyms: bacterial infection; bacterial infections
Parent terms: is a Bacterial Infections and Mycoses
Child terms with annotated genes: primary bacterial infectious disease (71); commensal bacterial infectious disease (46); opportunistic bacterial infectious disease (5); infective endocarditis (3); urinary tract infection (5); pelvic inflammatory disease (3); osteomyelitis (6); dental caries (1); bacterial gastritis (1); periodontitis (28); rheumatic myocarditis (3); Spirochaetales Infections (2); Central Nervous System Bacterial Infections (25); Gram-Positive Bacterial Infections (76); Bacterial Skin Diseases (3); Sexually Transmitted Diseases (60); Bacterial Lung Diseases (29); Gram-Negative Bacterial Infections (11)
Evidence codes: IEA electronic annotation

Associated genes (180):
- Ace: implicated via orthology, IEA based on ACHE (Hsa), BCHE (Hsa)
- Acer: marker via orthology, IEA based on Ace (Rno) | implicated via orthology, IEA based on ACE (Hsa)
- AdipoR: marker via orthology, IEA based on Adipor2 (Rno)
- Akt: marker via orthology, IEA based on Akt1 (Rno)
- Ald1 (Aldolase 1): marker via orthology, IEA based on Aldoa (Rno)
- Ald2: marker via orthology, IEA based on Aldoa (Rno)
- Alr: marker via orthology, IEA based on Gfer (Rno)
- amon: marker via orthology, IEA based on Pcsk2 (Rno)
- Ance: implicated via orthology, IEA based on ACE (Hsa) | marker via orthology, IEA based on Ace (Rno)
- Ance-2: implicated via orthology, IEA based on ACE (Hsa)
- Ance-3: implicated via orthology, IEA based on ACE (Hsa)
- Ance-4: implicated via orthology, IEA based on ACE (Hsa)
- Ance-5 (Ance-5): implicated via orthology, IEA based on ACE (Hsa)
- Apoltp: marker via orthology, IEA based on Apob (Rno)
- Argl: marker via orthology, IEA based on Asl (Rno)
- Ass: marker via orthology, IEA based on Ass1 (Rno)
- Atf-2: marker via orthology, IEA based on Atf2 (Rno)
- babo: marker via orthology, IEA based on ACVR1B (Hsa)
- Balat: implicated via orthology, IEA based on Slc22a1 (Rno), Slc22a2 (Rno)
- bnl: implicated via orthology, IEA based on FGF7 (Hsa)
- bsk: marker via orthology, IEA based on MAPK8 (Hsa), Mapk8 (Rno)
- CarT: implicated via orthology, IEA based on Slc22a1 (Rno), Slc22a2 (Rno)
- Cbs: marker via orthology, IEA based on Cbs (Rno)
- CG10104 (uncharacterized protein): marker via orthology, IEA based on Ren (Rno)
- CG10226 (uncharacterized protein): implicated via orthology, IEA based on ABCB1 (Hsa) | marker via orthology, IEA based on Abcb1b (Rno)
- CG10486: implicated via orthology, IEA based on Slc22a1 (Rno), Slc22a2 (Rno)
- CG12374: marker via orthology, IEA based on Cpb2 (Rno)
- CG14740: marker via orthology, IEA based on Cs (Rno)
- CG14820: marker via orthology, IEA based on Cpb2 (Rno)
- CG14855: implicated via orthology, IEA based on Slc22a1 (Rno)
- CG14856: implicated via orthology, IEA based on Slc22a1 (Rno), Slc22a2 (Rno)
- CG14857: implicated via orthology, IEA based on Slc22a1 (Rno), Slc22a2 (Rno)
- CG1640: marker via orthology, IEA based on Gpt (Rno)
- CG16727: implicated via orthology, IEA based on Slc22a1 (Rno)
- CG17134: marker via orthology, IEA based on Ren (Rno)
- CG17633: marker via orthology, IEA based on Cpb2 (Rno)
- CG17751: implicated via orthology, IEA based on Slc22a1 (Rno), Slc22a2 (Rno)
- CG17752: implicated via orthology, IEA based on Slc22a1 (Rno), Slc22a2 (Rno)
- CG18417: marker via orthology, IEA based on Cpb2 (Rno)
- CG18585 (uncharacterized protein): marker via orthology, IEA based on Cpb2 (Rno)
- CG2915: marker via orthology, IEA based on Cpb2 (Rno)
- CG3097: marker via orthology, IEA based on Cpb2 (Rno)
- CG3108: marker via orthology, IEA based on Cpb2 (Rno)
- CG32379: marker via orthology, IEA based on Cpb2 (Rno)
- CG34355: marker via orthology, IEA based on Thbd (Rno) | implicated via orthology, IEA based on THBD (Hsa)
- CG4017: marker via orthology, IEA based on Cpb2 (Rno)
- CG42264 (uncharacterized protein): marker via orthology, IEA based on Cpb2 (Rno)
- CG42269: implicated via orthology, IEA based on Slc22a1 (Rno)
- CG43366: marker via orthology, IEA based on SERPINF1 (Hsa)
- CG4408: marker via orthology, IEA based on Cpb2 (Rno)
- CG4757: implicated via orthology, IEA based on ACHE (Hsa)
- CG5592: implicated via orthology, IEA based on Slc22a1 (Rno), Slc22a2 (Rno)
- CG5863: marker via orthology, IEA based on Ren (Rno)
- CG6126: implicated via orthology, IEA based on Slc22a1 (Rno), Slc22a2 (Rno)
- CG6231 (uncharacterized protein): implicated via orthology, IEA based on Slc22a1 (Rno), Slc22a2 (Rno)
- CG7025: marker via orthology, IEA based on Cpb2 (Rno)
- CG7084: implicated via orthology, IEA based on Slc22a1 (Rno), Slc22a2 (Rno)
- CG7333: implicated via orthology, IEA based on Slc22a2 (Rno)
- CG7342: implicated via orthology, IEA based on Slc22a1 (Rno), Slc22a2 (Rno)
- CG7497: marker via orthology, IEA based on Ptger1 (Rno), Ptger2 (Rno), Ptger3 (Rno), Ptger4 (Rno) | implicated via orthology, IEA based on Tbxa2r (Rno)
- CG7560: implicated via orthology, IEA based on MTHFR (Hsa)
- CG8539: marker via orthology, IEA based on Cpb2 (Rno)
- CG8560: marker via orthology, IEA based on Cpb2 (Rno)
- CG8562: marker via orthology, IEA based on Cpb2 (Rno)
- CG8563: marker via orthology, IEA based on Cpb2 (Rno)
- CG8654: implicated via orthology, IEA based on Slc22a1 (Rno)
- cnc: marker via orthology, IEA based on Nfe2l2 (Rno)
- conv: marker via orthology, IEA based on Igfals (Rno)
- csw: implicated via orthology, IEA based on PTPN11 (Hsa)
- CycD: marker via orthology, IEA based on CCND2 (Hsa)
- Cyp18a1: implicated via orthology, IEA based on CYP2C19 (Hsa)
- Cyp303a1 (Cytochrome P450 303a1): implicated via orthology, IEA based on CYP2C19 (Hsa)
- Cyp304a1: implicated via orthology, IEA based on CYP2C19 (Hsa)
- Cyp305a1: implicated via orthology, IEA based on CYP2C19 (Hsa)
- Cyp9b1: implicated via orthology, IEA based on Tbxas1 (Rno)
- Cyp9b2: implicated via orthology, IEA based on Tbxas1 (Rno)
- Cyp9c1: implicated via orthology, IEA based on Tbxas1 (Rno)
- Cyp9f2: implicated via orthology, IEA based on Tbxas1 (Rno)
- Cyp9f3: implicated via orthology, IEA based on Tbxas1 (Rno)
- Cyp9h1: implicated via orthology, IEA based on Tbxas1 (Rno)
- Dcp-1: marker via orthology, IEA based on Casp3 (Rno)
- Decay: marker via orthology, IEA based on Casp3 (Rno)
- Diap1: implicated via orthology, IEA based on BIRC3 (Hsa)
- Diap2: implicated via orthology, IEA based on BIRC3 (Hsa)
- Dif: implicated, CEA (Dif<1>) PMID:24358857
- Dop1R1: implicated via orthology, IEA based on dop-1 (Cel)
- dos: implicated via orthology, IEA based on GAB1 (Hsa)
- Drice: marker via orthology, IEA based on Casp3 (Rno)
- Dsp1: marker via orthology, IEA based on Hmgb1 (Rno)
- Duox (Dual oxidase): marker via orthology, IEA based on DUOX2 (Hsa)
- eater: implicated, CEA (eater<unspecified>) PMID:24358857
- Egfr: marker via orthology, IEA based on EGFR (Hsa), ERBB2 (Hsa)
- Est-P: implicated via orthology, IEA based on ACHE (Hsa)
- FoxP (Forkhead box P): marker via orthology, IEA based on Foxp3 (Rno)
- Fur1: implicated via orthology, IEA based on kpc-1 (Cel)
- gb: marker via orthology, IEA based on Slc7a5 (Rno)
- Gclc (Glutamate-cysteine ligase catalytic subunit): implicated via orthology, IEA based on GCLC (Hsa)
- GlyT: implicated via orthology, IEA based on SLC6A14 (Hsa)
- Hmgcr: implicated via orthology, IEA based on HMGCR (Hsa)
- Hml (Hemolectin): marker via orthology, IEA based on MUC6 (Hsa), Muc2 (Rno)
- Ho: marker via orthology, IEA based on HMOX1 (Hsa), Hmox1 (Rno)
- Hsf (Heat shock factor): implicated via orthology, IEA based on Hsf1 (Rno)
- Hsp60A: marker via orthology, IEA based on Hspd1 (Rno)
- Hsp60B: marker via orthology, IEA based on Hspd1 (Rno)
- Hsp60C: marker via orthology, IEA based on Hspd1 (Rno)
- Hsp60D (Heat shock protein 60D): marker via orthology, IEA based on Hspd1 (Rno)
- if (inflated): implicated via orthology, IEA based on Itga2b (Rno)
- Jhedup: implicated via orthology, IEA based on ACHE (Hsa)
- JhI-21: marker via orthology, IEA based on Slc7a5 (Rno)
- kdn: marker via orthology, IEA based on Cs (Rno)
- knk (knickkopf): implicated via orthology, IEA based on THBD (Hsa) | marker via orthology, IEA based on Thbd (Rno)
- LPCAT: marker via orthology, IEA based on Lpcat1 (Rno)
- Manf: implicated via orthology, IEA based on manf-1 (Cel)
- Mdr49: marker via orthology, IEA based on Abcb1b (Rno) | implicated via orthology, IEA based on ABCB1 (Hsa)
- Mdr50 (Multi drug resistance 50): implicated via orthology, IEA based on ABCB1 (Hsa) | marker via orthology, IEA based on Abcb11 (Rno), Abcb1b (Rno)
- Mdr65: implicated via orthology, IEA based on ABCB1 (Hsa) | marker via orthology, IEA based on Abcb1b (Rno)
- Mhc: marker via orthology, IEA based on Myh6 (Rno), Myh7 (Rno)
- mnd: marker via orthology, IEA based on Slc7a5 (Rno)
- MRP: marker via orthology, IEA based on Abcc2 (Rno)
- Mvl: implicated via orthology, IEA based on SLC11A1 (Hsa)
- mys: implicated via orthology, IEA based on Itgb3 (Rno)
- nec: implicated via orthology, IEA based on SERPINC1 (Hsa)
- nej: marker via orthology, IEA based on Ep300 (Rno)
- Nep1: implicated via orthology, IEA based on Mme (Rno)
- Nep2: implicated via orthology, IEA based on Mme (Rno)
- Nep4 (Neprilysin 4): implicated via orthology, IEA based on Mme (Rno)
- Nep7: implicated via orthology, IEA based on Mme (Rno)
- Nepl13: implicated via orthology, IEA based on Mme (Rno)
- Nepl14: implicated via orthology, IEA based on Mme (Rno)
- Nepl17: implicated via orthology, IEA based on Mme (Rno)
- Nepl18: implicated via orthology, IEA based on Mme (Rno)
- Nhe2: implicated via orthology, IEA based on SLC9A3 (Hsa)
- Nos (Nitric oxide synthase): implicated via orthology, IEA based on Nos2 (Rno) | marker via orthology, IEA based on Nos2 (Rno), Nos3 (Rno)
- Octalpha2R: marker via orthology, IEA based on Adra2a (Rno)
- Orct: implicated via orthology, IEA based on Slc22a1 (Rno), Slc22a2 (Rno)
- Orct2: implicated via orthology, IEA based on Slc22a1 (Rno), Slc22a2 (Rno)
- Ostgamma: implicated via orthology, IEA based on ZK686.3 (Cel)
- p38a: marker via orthology, IEA based on Mapk14 (Rno)
- p38b: marker via orthology, IEA based on Mapk14 (Rno)
- pcm: implicated via orthology, IEA based on XRN1 (Hsa)
- Pepck1: marker via orthology, IEA based on Pck1 (Rno), Pck2 (Rno)
- Pepck2: marker via orthology, IEA based on Pck1 (Rno), Pck2 (Rno)
- pll: marker via orthology, IEA based on IRAK3 (Hsa)
- Prestin: implicated via orthology, IEA based on SLC26A9 (Hsa)
- Pten: marker via orthology, IEA based on PTEN (Hsa)
- Pu: marker via orthology, IEA based on Gch1 (Rno)
- Sap-r: implicated via orthology, IEA based on SFTPB (Hsa)
- Sdc: implicated via orthology, IEA based on Sdc4 (Rno)
- SerT (Serotonin transporter): implicated via orthology, IEA based on SLC6A4 (Hsa)
- slbo: marker via orthology, IEA based on Cebpb (Rno)
- sona: marker via orthology, IEA based on Adamts1 (Rno)
- SPARC: marker via orthology, IEA based on Sparc (Rno)
- Spn27A (Serpin 27A): implicated via orthology, IEA based on SERPINC1 (Hsa), SERPING1 (Hsa)
- Spn28B: implicated via orthology, IEA based on SERPINC1 (Hsa)
- Spn28Da (Serpin 28Da): implicated via orthology, IEA based on SERPINC1 (Hsa)
- Spn28Db: implicated via orthology, IEA based on SERPINC1 (Hsa)
- Spn28Dc: marker via orthology, IEA based on Serpine1 (Rno)
- Spn28F: implicated via orthology, IEA based on SERPINC1 (Hsa)
- Spn31A: implicated via orthology, IEA based on SERPINC1 (Hsa)
- Spn38F: implicated via orthology, IEA based on SERPINC1 (Hsa)
- Spn42Dd: implicated via orthology, IEA based on SERPINC1 (Hsa)
- Spn43Aa: implicated via orthology, IEA based on SERPINC1 (Hsa)
- Spn47C: implicated via orthology, IEA based on SERPINC1 (Hsa)
- Spn53F: implicated via orthology, IEA based on SERPINC1 (Hsa)
- Spn85F: marker via orthology, IEA based on SERPINF1 (Hsa)
- Spn88Ea: marker via orthology, IEA based on Serpinc1 (Rno) | implicated via orthology, IEA based on SERPINC1 (Hsa), Serpinc1 (Rno)
- Spn88Eb (Serpin 88Eb): marker via orthology, IEA based on Serpinc1 (Rno) | implicated via orthology, IEA based on SERPINC1 (Hsa), Serpinc1 (Rno)
- Stat92E: implicated via orthology, IEA based on Stat5b (Rno)
- stl (stall): marker via orthology, IEA based on Adamts1 (Rno)
- Sur: marker via orthology, IEA based on Abcc8 (Rno)
- tefu: marker via orthology, IEA based on ATM (Hsa)
- Tehao: implicated via orthology, IEA based on TLR4 (Hsa); IEA based on Tlr2 (Rno), Tlr4 (Rno) | marker via orthology, IEA based on TLR2 (Hsa)
- Timp: marker via orthology, IEA based on Timp3 (Rno)
- Tl: implicated via orthology, IEA based on Tlr2 (Rno), Tlr4 (Rno); IEA based on TLR4 (Hsa) | marker via orthology, IEA based on TLR2 (Hsa)
- Toll-9: marker via orthology, IEA based on TLR2 (Hsa) | implicated via orthology, IEA based on Tlr2 (Rno)
- Tollo: implicated via orthology, IEA based on Tlr4 (Rno)
- Tsf2: implicated via orthology, IEA based on LTF (Hsa)
- Ugalt: implicated via orthology, IEA based on srf-3 (Cel)
- VAChT: marker via orthology, IEA based on Slc18a3 (Rno)
- Zir: implicated via orthology, IEA based on DOCK8 (Hsa)

Further genes annotated to more specific terms (133):
brm, CG14507, Cyp12c1, pen-2, galectin, qua, CG13950, pix, dl, Adgf-A2, AGBE, Cdk5, CG7768, Cyp12a5, aph-1, Hr96, Cat, CG10211, Appl, Myd88, CG31661, mor, Parp1, key, Gapdh1,
Xpd, Snmp2, Pxt, smo, RhoGAP92B, hop, Gel, Cht9, Eno, cysu, lectin-24Db, Gapdh2, mt:ND1, Octbeta1R, lectin-21Cb, CG31928, twi, Sting, AstC-R2, Adgf-B, Src42A, Idgf5, Nct, Octbeta2R, fw,
Adgf-A, Cht8, Adgf-D, Idgf2, ci, cact, Src64B, Adgf-E, Lpin, Spn55B, Rel, CCKLR-17D1, Cht10, park, daw, Actbeta, CG32271, phtm, Hsc70-1, GstT4, raskol, Cyp49a1, cd, Octbeta3R, dnc,
Cyp12d1-p, CG4829, Cyp1, Gprk1, Cyp12b2, zfh1, Cht7, CG15528, Adgf-C, Cyp12e1, Jra, Idgf1, Hasp, CCKLR-17D3, spok, Eph, Snmp1, spo, Idgf4, Hr3, eg, vn, CG9010, hh, Cyp301a1,
CG14073, sphe, Cyp12d1-d, CG17636, Rac1, Rac2, CG33159, Idgf3, Mcr, Cht11, GstT3, CG31926, Act87E, GstT1, CG10587, Marf, CG9095, Idgf6, mfas, lectin-46Cb, Tace, Toll-4, CG1492, Cyp12a4, pan,
CatB, Atf3, tfc, akirin, CG14866, GstT2, Psn, lectin-24A
